B cell differentiation
Bos taurus, Gene Ontology annotations

The process in which a precursor cell type acquires the specialized features of a B cell. A B cell is a lymphocyte of B lineage with the phenotype CD19-positive and capable of B cell mediated immunity.

Identifier: GO:0030183
Synonyms: B lymphocyte differentiation; B-cell differentiation; B-lymphocyte differentiation
Parent terms: is a lymphocyte differentiation; is a B cell activation
Child terms with annotated genes: immature B cell differentiation (6); mature B cell differentiation (13); B cell selection (1)
Aspect: biological process
Evidence codes: IBA biological aspect of ancestor; IEA electronic annotation; ISS sequence or structural similarity

Genes annotated directly (8):
- BCL6 (BCL6 transcription repressor): involved in, ISS PMID:14647274
- CD79A (CD79a molecule): involved in, ISS; IBA; IEA
- FLT3 (fms related receptor tyrosine kinase 3): involved in, IBA
- IKZF3 (IKAROS family zinc finger 3): involved in, ISS
- KIT (KIT proto-oncogene, receptor tyrosine kinase): involved in, IBA
- RABL3 (RAB, member of RAS oncogene family like 3): involved in, ISS; IEA
- SLC25A5 (solute carrier family 25 member 5): involved in, ISS
- TMIGD2 (transmembrane and immunoglobulin domain containing 2): involved in, IBA

Genes annotated directly: involved in, IEA (15):
- TOP2B (DNA topoisomerase II beta)
- YY1 (YY1 transcription factor)
- ADAM17 (ADAM metallopeptidase domain 17)
- CEBPG (CCAAT enhancer binding protein gamma)
- LYL1 (LYL1 basic helix-loop-helix family member)
- ADGRG3 (adhesion G protein-coupled receptor G3)
- GPS2 (G protein pathway suppressor 2)
- SLC39A7 (solute carrier family 39 member 7)
- FNIP1 (folliculin interacting protein 1)
- PLCG2 (phospholipase C gamma 2)
- RAG1 (recombination activating 1)
- SMC4 (structural maintenance of chromosomes 4)
- MS4A1 (membrane spanning 4-domains A1)
- SMC2 (structural maintenance of chromosomes 2)
- DCAF1 (DDB1 and CUL4 associated factor 1)

Further genes annotated to more specific terms (17):
DLL1 DOCK10 GPR183 IL21 IRF2BP2 IRF8 LFNG MFNG NFKBIZ NOTCH2 PHF14 POU2AF1 PTK2B RAG2 SPIB ST3GAL1 TRAF3IP2
